# Myopathy, Centronuclear, Autosomal Recessive

Organism: Homo sapiens
Source: DisGeNET, all sources
Class: Disease or Syndrome; Congenital Abnormality

Score 0.3 or more (4):
BIN1 SPEG RYR1 TTN

Score below 0.1, mostly text-mined (2):
AMPH DNM2

UMLS: C0410204
